Organism: Drosophila melanogaster
Source: Alliance of Genome Resources curated wild-type expression

Genes expressed here (3):
- Gr97a (Gustatory receptor 97a): (third instar larval stage, in situ reporter) PMID:27555807
- Gr66a (Gustatory receptor 66a): (third instar larval stage, in situ reporter) PMID:27555807
- Gr33a (Gustatory receptor 33a): (third instar larval stage, in situ reporter) PMID:27555807

Structure: gustatory receptor neuron C3 of the terminal organ distal group
Larval gustatory receptor neuron of the terminal organ distal group. It has a cell body in the terminal organ ganglion and innervates campaniform sensillum P3 of the terminal organ distal group (Rist and Thum, 2017). There is one of these cells per hemisphere and it expresses Gr33a, Gr66a, Gr57a and Gr97a (Kwon et al., 2011).
Identifier: FBbt:00047457
Parent terms: is a sensory neuron of campaniform sensillum; is a gustatory receptor neuron of terminal organ distal group
